Organism: Homo sapiens
Source: miEAA, GO Annotations indirect mature

microRNAs (150):
hsa-miR-4687-3p, hsa-miR-526a-5p, hsa-miR-367-3p, hsa-miR-7851-3p, hsa-miR-942-5p, hsa-miR-3192-5p, hsa-miR-6795-3p, hsa-miR-7853-5p, hsa-miR-6747-3p, hsa-miR-151b, hsa-miR-7110-3p, hsa-miR-378a-5p, hsa-miR-2392, hsa-miR-518f-5p, hsa-miR-490-3p, hsa-miR-670-3p, hsa-miR-6790-3p, hsa-miR-3131, hsa-miR-5197-3p, hsa-miR-6515-3p, hsa-miR-642a-5p, hsa-miR-6508-5p, hsa-miR-4266, hsa-miR-4328, hsa-miR-32-5p,
hsa-miR-20b-5p, hsa-miR-3064-5p, hsa-miR-6848-3p, hsa-miR-6888-5p, hsa-miR-3184-3p, hsa-miR-520c-5p, hsa-miR-6777-3p, hsa-miR-25-5p, hsa-miR-151a-5p, hsa-miR-640, hsa-miR-4690-3p, hsa-miR-148b-3p, hsa-miR-519a-5p, hsa-miR-519b-5p, hsa-miR-590-3p, hsa-miR-627-3p, hsa-miR-520g-3p, hsa-miR-363-3p, hsa-miR-4436b-5p, hsa-miR-1976, hsa-miR-6807-5p, hsa-miR-3689b-3p, hsa-miR-523-5p, hsa-miR-6868-3p, hsa-miR-1908-3p,
hsa-miR-4667-3p, hsa-miR-551b-5p, hsa-miR-4684-3p, hsa-miR-518d-5p, hsa-miR-6086, hsa-miR-6856-3p, hsa-miR-4665-3p, hsa-miR-335-5p, hsa-miR-6792-3p, hsa-miR-4762-3p, hsa-miR-6779-5p, hsa-miR-519d-3p, hsa-miR-4755-5p, hsa-miR-124-3p, hsa-miR-4282, hsa-miR-6826-3p, hsa-miR-3150b-3p, hsa-miR-548n, hsa-miR-6780a-5p, hsa-miR-377-5p, hsa-miR-188-3p, hsa-miR-92a-3p, hsa-miR-25-3p, hsa-miR-8067, hsa-miR-93-5p,
hsa-miR-30b-3p, hsa-miR-575, hsa-miR-6887-3p, hsa-miR-518e-5p, hsa-miR-1193, hsa-miR-106a-3p, hsa-miR-302c-5p, hsa-miR-1238-3p, hsa-miR-4676-5p, hsa-miR-106b-5p, hsa-miR-1248, hsa-miR-1260a, hsa-miR-520f-5p, hsa-miR-1261, hsa-miR-92b-3p, hsa-miR-3973, hsa-miR-6843-3p, hsa-miR-4469, hsa-miR-20a-5p, hsa-miR-4685-3p, hsa-miR-493-3p, hsa-miR-6858-3p, hsa-miR-3689a-3p, hsa-miR-7113-3p, hsa-miR-4301,
hsa-miR-552-5p, hsa-miR-5685, hsa-miR-651-5p, hsa-miR-548t-5p, hsa-miR-4777-5p, hsa-miR-4784, hsa-miR-3156-3p, hsa-miR-4768-5p, hsa-miR-6821-3p, hsa-miR-4662a-5p, hsa-miR-5193, hsa-miR-192-3p, hsa-miR-611, hsa-miR-6817-3p, hsa-miR-548az-5p, hsa-miR-520h, hsa-miR-1250-3p, hsa-miR-6749-3p, hsa-miR-127-5p, hsa-miR-3201, hsa-miR-105-5p, hsa-miR-6504-5p, hsa-miR-6873-3p, hsa-miR-519c-5p, hsa-miR-4446-5p,
hsa-miR-6509-3p, hsa-miR-6867-3p, hsa-miR-3143, hsa-miR-660-3p, hsa-miR-1260b, hsa-miR-5002-3p, hsa-miR-1273h-5p, hsa-miR-5006-3p, hsa-miR-3689c, hsa-miR-1470, hsa-miR-1236-3p, hsa-miR-1237-3p, hsa-miR-17-5p, hsa-miR-522-5p, hsa-miR-4791, hsa-miR-6507-5p, hsa-miR-4433b-3p, hsa-miR-7107-5p, hsa-miR-1228-3p, hsa-miR-658, hsa-miR-1234-3p, hsa-miR-4287, hsa-miR-4691-5p, hsa-miR-7974, hsa-miR-6833-3p

microRNA set: glycogen binding (GO:2001069)
